oxidoreductase activity, acting on diphenols and related substances as donors, oxygen as acceptor
Pseudomonas aeruginosa PAO1, Gene Ontology annotations

Catalysis of an oxidation-reduction (redox) reaction in which a diphenol, or related compound, acts as a hydrogen or electron donor and reduces oxygen.

Identifier: GO:0016682
Parent terms: is a oxidoreductase activity, acting on diphenols and related substances as donors
Aspect: molecular function
Evidence codes: IBA biological aspect of ancestor; IEA electronic annotation

Genes annotated directly (2):
- cyoA (cytochrome o ubiquinol oxidase subunit II): enables, IEA
- cyoB (cytochrome o ubiquinol oxidase subunit I): enables, IEA

Genes annotated directly: enables, IBA (4):
- cioA (cyanide insensitive terminal oxidase)
- cioB (cyanide insensitive terminal oxidase)
- PA1469 (hypothetical protein)
- PA4543 (hypothetical protein)
